# receptors

Organism: Homo sapiens
Source: Harmonizome dataset Phosphosite Textmining Biological Term Annotations
Set type: biological term
Association: protein-biological term associations by occurrence of biological term in abstracts of publications describing phosphosite on protein
Measurement: association by text-mining

Genes (748):
ABCC9, ABL1, ABL2, ACACA, ACACB, ACTN1, ADAM17, ADCY2, ADD1, ADORA2A, ADRA1B, ADRA2A, ADRB1, ADRB2, AGA, AGAP2, AGTR1, AGTR2, AHCYL1, AJUBA, AKT1, AKT2, ANP32B, ANTXR1, ANTXR2,
ANXA1, ANXA2, AP2B1, AP2M1, APC, APPL1, AQP2, AR, ARPP19, ARPP21, ARRB1, ARRB2, ASAP3, ASGR2, ASIC1, ASIC3, ATF1, ATF2, ATM, ATP1A1, AVPR2, AXL, BACH1, BAD, BAIAP2,
BCAM, BCAR1, BCL10, BCL2, BDKRB2, BIRC5, BLNK, BMPR2, BRAF, BTK, C3AR1, C5AR1, CABP1, CACNA1B, CACNA1C, CACNA1E, CACNG2, CALD1, CALM1, CAMK1, CAMK2A, CAMK2B, CAMK4, CANX, CARD11,
CARD9, CARM1, CASK, CASR, CASS4, CAV1, CBL, CBLB, CCDC50, CCDC88A, CCKAR, CCKBR, CCND1, CCR2, CCR5, CCR7, CD200R1, CD247, CD28, CD300LB, CD33, CD3E, CD3G, CD40, CD44,
CD5, CD6, CD79A, CD84, CDC20, CDCP1, CDH5, CDK1, CDK11B, CDK5, CDKN1B, CEACAM1, CFL1, CHN2, CHRM2, CHRM4, CHRNA4, CHRNA7, CHUK, CIITA, CKAP4, CLCN3, CLDN4, CLEC1B, CLTB,
CNR1, CNR2, CORO1A, CPEB1, CREB1, CREBBP, CRHR1, CRK, CRKL, CSF1R, CSF2RB, CSF3R, CSK, CSNK1E, CTLA4, CTNNB1, CTNND1, CTNND2, CUL3, CUL5, CXCR2, CXCR4, CYP19A1, CYSLTR1, CYTH1,
CYTH2, CYTH3, DAB1, DAPK1, DAPK2, DAPP1, DAXX, DBI, DBNL, DCC, DDR1, DEF6, DGKA, DLG1, DLG4, DLGAP1, DNER, DNM1, DOK1, DOK2, DPYSL2, DRD1, DRD2, DRD4, DUSP29,
DVL2, EEF1A1, EEF1A2, EEF2, EFNB1, EGFR, EIF2B5, EIF4EBP1, EIF4G3, ELK1, ENG, EP300, EPHA2, EPHA3, EPHA4, EPHA8, EPHB1, EPHB2, EPHB3, EPHB6, EPOR, EPS15, ERBB2, ERBB3, ERBB4,
ESR1, ESR2, ESRRA, ESRRG, ETS1, ETV1, EZR, F11R, F2R, F3, FADD, FCGR2A, FCGR2B, FCGR2C, FCRL6, FER, FES, FGF2, FGFR1, FGFR2, FGFR4, FHIT, FKBP4, FLI1, FLII,
FLOT2, FLT1, FLT3, FLT4, FMR1, FOSL1, FOXO1, FOXO3, FPR1, FPR2, FRAT1, FRS2, FXYD1, FYB1, FYN, FZR1, G3BP1, GAB1, GAB2, GABBR1, GABBR2, GABPA, GABRA1, GABRA4, GABRB1,
GABRB3, GABRG2, GAREM1, GATA3, GATA4, GDI1, GGA1, GHR, GIT1, GJA1, GJD2, GLI1, GLRA3, GLRB, GNA11, GNA13, GNA15, GNAI2, GNAQ, GNAZ, GNG12, GPHN, GPR15, GRB14, GRIA1,
GRIA2, GRIA3, GRIA4, GRID2, GRIK1, GRIK2, GRIK5, GRIN1, GRIN2A, GRIN2B, GRIN2C, GRIP1, GRK1, GRK2, GRK5, GRK6, GRK7, GRM1, GRM2, GRM3, GRM5, GRM7, GSK3A, GSK3B, GTF2I,
GUCY1A1, GUCY2EP, H2AX, H3-3B, H3C1, HAS2, HCLS1, HCN4, HCRTR1, HDAC5, HDAC7, HES1, HEXIM1, HGS, HIF1A, HNF4A, HNRNPC, HRH1, HSF1, HSH2D, HTR1A, HTR1B, HTR2C, HTR3A, HTT,
ICAM1, IFNAR1, IFNAR2, IGF1R, IGFBP6, IKBKB, IL1R1, IL2RA, IL4R, IL6ST, IL7R, IL9R, INPP5D, INSR, IRAK1, IRAK4, IRF3, IRS1, IRS2, IRS4, ITCH, ITGAL, ITGB1, ITGB2, ITGB3,
ITGB4, ITGB7, ITK, ITPR1, ITPR2, ITPR3, JAK1, JAK2, JAK3, JUN, JUNB, JUND, KALRN, KCNA1, KCNA2, KCNA4, KCND2, KCNH2, KCNJ3, KCNJ5, KCNJ6, KCNJ8, KCNK10, KCNK18, KCNK2,
KCNK3, KCNQ1, KCNQ2, KCNQ3, KCNQ4, KDR, KEAP1, KHDRBS1, KIDINS220, KIR3DL1, KIT, KLC2, KLF10, KRT8, L1CAM, LAT, LAT2, LBR, LCK, LCP1, LCP2, LEPR, LGR5, LIFR, LIMA1,
LIME1, LIMK1, LIMK2, LIPE, LPAR1, LPXN, LRATD1, LRP2, LRP6, LRRC4C, LRRK1, LTB4R, LY9, LYN, M6PR, MAP2K1, MAP2K2, MAP2K3, MAP2K6, MAP3K11, MAP3K3, MAP3K5, MAP3K7, MAP4K1, MAPK1,
MAPK10, MAPK11, MAPK14, MAPK3, MAPK7, MAPK8, MAPK9, MAPKAPK5, MAPT, MARCKS, MARCKSL1, MARK3, MAVS, MC1R, MC2R, MC4R, MDM2, MED1, MET, MIF, MITF, MLXIPL, MPIG6B, MPZ, MS4A2,
MSN, MST1R, MTOR, MUSK, MVB12A, MYH9, MYL12B, MYL9, NCOA1, NCOA2, NCOA3, NCOA6, NCOR2, NEFL, NF2, NFAT5, NFATC4, NFE2L2, NFKBIA, NGEF, NGFR, NHERF1, NOS1, NOS3, NOTCH2,
NPHS1, NPM1, NPPA, NPR1, NPR2, NPY1R, NR0B2, NR1D1, NR1H2, NR1H3, NR1H4, NR1I2, NR1I3, NR2F6, NR3C1, NR4A1, NR5A1, NR5A2, NRIP1, NSF, NSMF, NTRK1, NTRK2, NTRK3, NTSR2,
OPRD1, OPRK1, OPRL1, OPRM1, OPTN, OSMR, P2RX1, P2RX2, P2RX3, P2RX7, P2RY1, P2RY2, P2RY4, PACSIN1, PAG1, PAK1, PAK2, PARD6A, PDCD6IP, PDE6G, PDGFRA, PDGFRB, PDPK1, PEA15, PEAR1,
PEBP1, PECAM1, PELP1, PGAM1, PGR, PHB1, PHLDA1, PICK1, PIK3CD, PIK3CG, PIK3R1, PIP5K1C, PITPNA, PJA2, PLA2G4A, PLAU, PLCB3, PLCG1, PLCG2, PLCL1, PLIN1, PLK2, PLN, PLSCR1, PLXNB1,
POLR1G, POLR2A, PPARA, PPARG, PPARGC1A, PPP1CA, PPP1R12A, PPP1R14A, PPP1R1A, PPP1R1B, PPP1R9B, PPP2CA, PPP2R5D, PRDX1, PREX1, PRKAA1, PRKAA2, PRKACA, PRKCA, PRKCB, PRKCD, PRKCE, PRKCG, PRKCH, PRKCI,
PRKCQ, PRKCZ, PRKD1, PRKD2, PRKG2, PRL, PRLR, PSMC5, PSTPIP1, PTEN, PTGIR, PTH1R, PTK2, PTK2B, PTPN1, PTPN11, PTPN18, PTPN22, PTPN5, PTPN6, PTPN7, PTPRA, PXN, RACK1, RAF1,
RAG2, RANBP3, RAP1GAP, RAP1GAP2, RARA, RARB, RARG, RASGRF1, RB1, RBX1, RELA, RELB, RET, RGS16, RGS18, RHO, RIPK2, ROBO1, ROR2, RORA, RPLP2, RPS6, RPS6KA1, RPS6KA5, RPS6KB1,
RPS6KB2, RRAS, RTKN, RUNX2, RXRA, RYR1, RYR2, S1PR1, SASH3, SCN2A, SDC1, SDC2, SDC4, SERPINF1, SET, SGK1, SGK3, SH2B3, SH2D2A, SH2D3A, SH3BP2, SH3GL2, SHC1, SHC3, SIGLEC10,
SIT1, SKAP1, SKI, SLAMF1, SLC12A1, SLC12A3, SLC12A5, SLC25A5, SLC4A3, SLC6A3, SLC9A1, SLC9A5, SMAD1, SMAD2, SMAD3, SMAD5, SNCA, SOCS3, SP1, SPEN, SPHK2, SPRY2, SRC, SRF, SRR,
SSTR2, SSTR3, SSTR5, STAMBP, STAT1, STAT3, STAT4, STAT5A, STAT5B, STAT6, STK11, STK17B, STK39, STMN1, STMN2, STRAP, SYK, SYN1, TAB1, TBL1X, TBL1XR1, TBXA2R, TEK, TFRC, TGFB1I1,
TGFBR1, TGFBR2, TGFBR3, TH, THRB, TIE1, TIGIT, TIRAP, TLR3, TLR8, TNFRSF1A, TNNI3, TP53, TRAF1, TRHR, TRIM21, TRIO, TRPC3, TRPC4, TRPC6, TRPM6, TRPM7, TRPM8, TRPV1, TRPV4,
TRPV5, TUBB, TUBB3, TWIST1, UGT2B7, UNC5C, UPF1, USP8, VASP, VAV1, VCP, VDR, VIPR1, VTN, WAS, WASF1, WASL, WEE1, WIPF1, WNK1, WWTR1, YAP1, ZAP70
